microRNA set: Desi2
Species: Mus musculus
Database: miEAA, NPInter mature

microRNAs (9):
mmu-miR-200b-3p, mmu-miR-30e-3p, mmu-miR-30a-3p, mmu-miR-200c-3p, mmu-miR-384-3p, mmu-miR-429-3p, mmu-miR-30d-5p, mmu-miR-30c-2-3p, mmu-miR-30b-3p
